Organism: Homo sapiens
Source: Harmonizome dataset GeneSigDB Published Gene Signatures
Set type: PubMedID
Association: gene-PubMedID associations by PubMedID of publication reporting gene signature
Measurement: association by data aggregation

Genes (7):
NREP, ATP8A2, CDKN1B, CYFIP2, SOX1, NEK11, CXCL12

Gene set: 20508912-TABLEa-2
Study: PMID:20508912
Link: http://genesigdb.org/genesigdb/signaturedetail.jsp?signatureId=20508912-TABLEa-2
